GO term: hydrogen peroxide metabolic process
Species: Gallus gallus
Database: Gene Ontology annotations
Description: The chemical reactions and pathways involving hydrogen peroxide (H2O2), a potentially harmful byproduct of aerobic cellular respiration which can cause damage to DNA.
Identifier: GO:0042743
Synonyms: H2O2 metabolic process; hydrogen peroxide metabolism
Parent terms: is a reactive oxygen species metabolic process
Child terms with annotated genes: hydrogen peroxide catabolic process (6); hydrogen peroxide biosynthetic process (1); detoxification of hydrogen peroxide (2)
Aspect: biological process
Evidence codes: IEA electronic annotation

Genes annotated directly (2):
- NOX1 (NADPH oxidase 1): involved in, IEA
- PARK7 (Parkinsonism associated deglycase): involved in, IEA

Further genes annotated to more specific terms (7):
- APOA4 (apolipoprotein A4)
- GPX1 (glutathione peroxidase 1)
- PXDN (peroxidasin)
- PRDX1 (peroxiredoxin 1)
- PRDX3 (peroxiredoxin 3)
- CAT (catalase)
- ACOX1 (acyl-CoA oxidase 1)
